INSM2 (INSM transcriptional repressor 2)
Homo sapiens, ChEA3 tissue library, innate immunity

Content: genes co-expressed with the factor in samples of this tissue

Co-expressed genes (300):
KRT18P6, RP11-5P18.10, FAM131C, RP11-757O6.6, CYP4Z1, AP000351.13, CCL17, PPP1R16B, RHOT1P1, PRRT3, DEPP1, NET1, COL14A1, L3MBTL4, FSCN1, YPEL5, GPR171, KRTAP8-3P, GPR157, CNOT10, CYP4F35P, TOMM34, RPS4XP19, SLCO5A1, ANXA6,
RP11-757O6.7, LY75, TBC1D13, ZBED10P, C5orf67, AUH, CGN, TNFRSF11B, EHHADH, MOCOS, STK4, NUB1, ZNF620, SINHCAF, LAMP3, MAP3K13, CCL22, IGLVIVOR22-1, ZDHHC18, SEMA7A, KIF2A, ZBTB38, KB-1125A3.13, PRPF38AP2, ANO9,
BIRC3, SCN11A, GPR6, PPP1R14A, SPINT2, KB-1125A3.14, MAP3K14, MAPK11, ZER1, PECR, CYTIP, ANKRD33B, ID2, CD207, TBC1D4, HYAL3, ARHGEF17, C3orf18, GRSF1, KDM2B, HOMER2, KCNN1, MAP3K6, DIPK1A, MYLIP,
MST1R, CASZ1, RAB8B, MTHFD2, SLC5A6, GLS, BATF3, RP11-712B9.6, ANKRD20A5P, TGFA, ETV3, CSF2RA, CD86, MAGEA11, NUDT19P3, EOLA2, TIAM1, DCAF6, SNX11, KIAA1671, PRRG4, SNX18P26, ADAM19, RAB30, NEUROG3,
KRT18P24, FAM135B, NAA25, MMP25, CDK2, RAB5B, TTYH2, ABCA5, IL17REL, SPRED2, RP11-49I11.2, IL12B, TRAFD1, H6PD, PALLD, ZC3H7B, LONRF1, TMPRSS13, BMAL2, TMCC2, NFIL3, EOLA1, HMGN3, FNBP1, RHOF,
CTNNA1, MTMR4, MYO1G, AGFG2, NR4A3, PLEKHA5, DENND1B, CD83, GUCA2B, GADD45A, HPRT1, VOPP1, LRRC61, POGLUT1, RPL12P20, ARHGAP10, VANGL1, RFTN1, SLC30A4, MYO1C, FOXO1, REPIN1, HSH2D, EDEM1, C18orf54,
LAD1, SPG11, LORICRIN, SYNGR3, IZUMO4, RP11-81B10.2, GRK3, SUGT1P2, SEPHS1, LYPD3, TXN, PLAAT3, CGNL1, STAT5B, DUSP4, DPP9, HPS5, CISH, CYTH1, BCL2L1, CYYR1, TNFSF4, ARAP2, CCNG2, PIP5K1B,
ITPRIPL2, SEMG2, SESN3, CLIC2, TIFAB, TMEM185A, NIBAN1, RASSF2, MINK1, CD1E, RP3-339A18.3, CMTM6, DNAH3, MREG, TMEM41A, CCDC88B, RP5-1028K7.3, TNFRSF11A, ATP1B3, AJ239321.3, DAPP1, TMCC3, ALOX15B, C17orf58, IGSF8,
GKN3P, NECAP2, LY75-CD302, CEACAM20, GPC5, AC005105.2, NEU3, AKIRIN1, MAP3K1, PDCD1LG2, RP11-409K20.7, SUZ12, XPO6, CCR12P, TBC1D8, CD1B, ARL6IP5, JADE2, ORMDL3, TRABD2A, ZDHHC13, CYP2C18, BCL2L11, LRRC1, IER5,
ARHGAP22, LMBR1L, PITPNM1, MAP2K4, SMCO2, WDR86, CBR3, LSR, WHAMM, MVK, SLC44A1, UBE2F, NONOP2, CREBL2, AVEN, RHOV, PIK3CG, USP35, PPP2R3A, ZBTB46, WIPF1, ABCA10, TBCAP2, CABIN1, NDE1,
MTHFR, GPR160, CSF2RB, IL13RA1, ANXA3, HMGN1P12, WNT5B, SINHCAFP1, CEP120, CDX2, ENDOU, AHR, NAV1, ATXN1, SAMSN1, KLF5, IKZF1, KDM4C, CERS6, SLC9A7, ADAM12, PBXIP1, PHLDB3, CFLAR, PDCL3,
SIAH2, ST8SIA4, KCNS1, IKZF4, CDYL2, SIAH1, ABCB10, CST7, MOB1A, RASSF4, CRLF2, OSBPL3, SLC25A25, PACS1, CST2, HMSD, MAT2B, EHF, TRIM10, MAOA, HSFX1, RP11-11N6.1, VAX2, TWSG1, ENO3
